# GOBP_POSITIVE_REGULATION_OF_NON_CANONICAL_NF_KAPPAB_SIGNAL_TRANSDUCTION

Organism: Mus musculus
Source: MSigDB 2026.2.Mm, GO biological process

positive regulation of non-canonical NF-kappaB signal transduction

Members (66):
- Sash1 (SAM and SH3 domain containing 1)
- Cd86 (CD86 antigen)
- Actn4 (actinin alpha 4)
- Tcim (transcriptional and immune response regulator)
- C1qtnf4 (C1q and tumor necrosis factor related protein 4)
- Trim55 (tripartite motif-containing 55)
- Hmgb1 (high mobility group box 1)
- Rbck1 (RanBP-type and C3HC4-type zinc finger containing 1)
- Trim26 (tripartite motif-containing 26)
- Nr3c2 (nuclear receptor subfamily 3, group C, member 2)
- Ripk1 (receptor (TNFRSF)-interacting serine-threonine kinase 1)
- Sharpin (SHANK-associated RH domain interacting protein)
- Pycard (PYD and CARD domain containing)
- Adissp (adipose secreted signaling protein)
- Trim21 (tripartite motif-containing 21)
- Phb1 (prohibitin 1)
- Trip6 (thyroid hormone receptor interactor 6)
- Ago3 (argonaute RISC catalytic subunit 3)
- Ccl19 (C-C motif chemokine ligand 19)
- Ifi35 (interferon-induced protein 35)
- Havcr2 (hepatitis A virus cellular receptor 2)
- Rps3 (ribosomal protein S3)
- Smpd3 (sphingomyelin phosphodiesterase 3, neutral)
- Vcp (valosin containing protein)
- Tnfrsf11a (tumor necrosis factor receptor superfamily, member 11a, NFKB activator)
- Ptp4a3 (protein tyrosine phosphatase 4a3)
- Phb2 (prohibitin 2)
- Nod2 (nucleotide-binding oligomerization domain containing 2)
- Ager (advanced glycosylation end product-specific receptor)
- Terf2ip (telomeric repeat binding factor 2, interacting protein)
- Trem2 (triggering receptor expressed on myeloid cells 2)
- Rc3h1 (RING CCCH (C3H) domains 1)
- Eif2ak2 (eukaryotic translation initiation factor 2-alpha kinase 2)
- Calr (calreticulin)
- Map3k7 (mitogen-activated protein kinase kinase kinase 7)
- Tnfsf14 (tumor necrosis factor (ligand) superfamily, member 14)
- Tnf (tumor necrosis factor)
- Uxt (ubiquitously expressed prefoldin like chaperone)
- Grem1 (gremlin 1, DAN family BMP antagonist)
- Nlrp12 (NLR family, pyrin domain containing 12)
- Lrrc19 (leucine rich repeat containing 19)
- Trim44 (tripartite motif-containing 44)
- Eda (ectodysplasin-A)
- Trim56 (tripartite motif-containing 56)
- Rc3h2 (ring finger and CCCH-type zinc finger domains 2)
- Ank3 (ankyrin 3, epithelial)
- Sphk1 (sphingosine kinase 1)
- App (amyloid beta precursor protein)
- Ddx3x (DEAD box helicase 3, X-linked)
- Edar (ectodysplasin-A receptor)
- Edn1 (endothelin 1)
- Nod1 (nucleotide-binding oligomerization domain containing 1)
- Tnfsf11 (tumor necrosis factor (ligand) superfamily, member 11)
- Rela (Rela proto-oncogene, NFKB subunit)
- Il18 (interleukin 18)
- Ago1 (argonaute RISC catalytic subunit 1)
- Laptm5 (lysosomal-associated protein transmembrane 5)
- Nmi (N-myc (and STAT) interactor)
- Pdcd4 (programmed cell death 4)
- Edaradd (EDAR associated via death domain)
- Rtkn2 (rhotekin 2)
- Il18r1 (interleukin 18 receptor 1)
- Il1b (interleukin 1 beta)
- Glrx (glutaredoxin)
- Crebbp (CREB binding protein)
- Nlrp3 (NLR family, pyrin domain containing 3)

Exact source: GO:1901224
